cfa-miR-342
Canis lupus familiaris, miRDB v6.0

Method: targets predicted by MirTarget, scored from 50 to 100; a score above 80 is most likely real

Predicted targets, score 80 to 90 (49):
ATOSB, CCDC197, CNR1, DUSP10, EEA1, ELAVL2, EPC1, FAM53C, FBXO32, FKTN, FUT8, GPBP1L1, GRM6, IL23A, IPO11, KCNH5, KIRREL3, LOC483802, LOC488947, LRRC55, MC5R, MMS19, MYLK2, NEDD9, NRARP,
NSD1, PLEKHS1, PLS1, PLXNA4, PRKAR1A, PRX, PTPRC, RAB33B, RALGPS1, RASD1, RBM12B, RWDD1, SDR16C5, SLC35G6, SORCS3, SOX6, SPCS1, SPOCK2, TANC2, TASOR, TGIF1, TTBK2, ZBTB4, ZNF846

Predicted targets, score 90 to 100 (17):
- LOC611691 (protein pitchfork-like)
- CA12 (carbonic anhydrase 12)
- ATXN7 (ataxin 7)
- UBE2D2 (ubiquitin conjugating enzyme E2 D2)
- RICTOR (RPTOR independent companion of MTOR complex 2)
- AGPAT4 (1-acylglycerol-3-phosphate O-acyltransferase 4)
- DTNBP1 (dystrobrevin binding protein 1)
- DNAJB14 (DnaJ heat shock protein family (Hsp40) member B14)
- KDM6B (lysine demethylase 6B)
- TFCP2 (transcription factor CP2)
- LOC475405 (KRR1 small subunit processome component homolog)
- EDA (ectodysplasin A)
- ETS1 (ETS proto-oncogene 1, transcription factor)
- SORL1 (sortilin related receptor 1)
- MTX3 (metaxin 3)
- KRTAP7-1 (keratin associated protein 7-1)
- MRFAP1 (Morf4 family associated protein 1)

Transcript models since retired from RefSeq, score 80 or more (133):
- XM_005615580
- XM_005615581
- XM_005616049
- XM_005617256
- XM_005617922
- XM_005618099
- XM_005618100
- XM_005618102
- XM_005618104
- XM_005618105
- XM_005618106
- XM_005618107
- XM_005618108
- XM_005619165
- XM_005619167
- XM_005619168
- XM_005619169
- XM_005619447
- XM_005619519
- XM_005619520
- XM_005619521
- XM_005619522
- XM_005619523
- XM_005619524
- XM_005619569
- XM_005619994
- XM_005619995
- XM_005623186
- XM_005623187
- XM_005623188
- XM_005623190
- XM_005623191
- XM_005623192
- XM_005623193
- XM_005623195
- XM_005623196
- XM_005624234
- XM_005624236
- XM_005624237
- XM_005624238
- XM_005626169
- XM_005626679
- XM_005626681
- XM_005626685
- XM_005626687
- XM_005626758
- XM_005626899
- XM_005627344
- XM_005629160
- XM_005629550
- XM_005632275
- XM_005632916
- XM_005633698
- XM_005633766
- XM_005636825
- XM_005638318
- XM_005641017
- XM_005641018
- XM_005641019
- XM_005641161
- XM_014106625
- XM_014107199
- XM_014109054
- XM_014109245
- XM_014109556
- XM_014109570
- XM_014109765
- XM_014110569
- XM_014111131
- XM_014111340
- XM_014111548
- XM_014111634
- XM_014111635
- XM_014112208
- XM_014112749
- XM_014112989
- XM_014113054
- XM_014113124
- XM_014113126
- XM_014113128
- XM_014113199
- XM_014113291
- XM_014113541
- XM_014113542
- XM_014115054
- XM_014115536
- XM_014115654
- XM_014115655
- XM_014115656
- XM_014115721
- XM_014115956
- XM_014116396
- XM_014116451
- XM_014117332
- XM_014117797
- XM_014118252
- XM_014118806
- XM_014118980
- XM_014119555
- XM_014119889
- XM_014121256
- XM_014122143
- XM_014122144
- XM_014122145
- XM_014122146
- XM_014122574
- XM_014122678
- XM_014122679
- XM_014122680
- XM_014122682
- XM_014122685
- XM_014122686
- XM_014122687
- XM_014122688
- XM_014122689
- XM_014122690
- XM_014122691
- XM_014122692
- XM_014122693
- XM_014122694
- XM_014122695
- XM_014122696
- XM_014122697
- XM_014122698
- XM_014122699
- XM_014122700
- XM_014122701
- XM_014122827
- XM_538774
- XM_540976
- XM_544080
- XM_845104
- XM_847692
